Organism: Danio rerio
Source: Gene Ontology annotations
Aspect: biological process
Evidence codes: IBA biological aspect of ancestor; IEA electronic annotation; ISS sequence or structural similarity

Genes annotated directly (8):
- ska2 (spindle and kinetochore associated complex subunit 2): involved in, ISS
- stmnd1 (stathmin domain containing 1): involved in, IEA; IBA
- ska1 (spindle and kinetochore associated complex subunit 1): involved in, ISS; IBA
- clasp1b (cytoplasmic linker associated protein 1b): involved in, IEA
- stmn3 (stathmin-like 3): involved in, IEA; IBA
- ska3 (spindle and kinetochore associated complex subunit 3): involved in, ISS
- stmn2a (stathmin 2a): involved in, IEA; IBA
- clasp2 (cytoplasmic linker associated protein 2): involved in, ISS

Genes annotated directly: involved in, IBA (6):
- mapre3b (microtubule-associated protein, RP/EB family, member 3b)
- mapre1b (microtubule-associated protein, RP/EB family, member 1b)
- gas2l1 (growth arrest specific 2 like 1)
- gas2l2 (growth arrest specific 2 like 2)
- mapre1a (microtubule-associated protein, RP/EB family, member 1a)
- mapre3a (microtubule-associated protein, RP/EB family, member 3a)

Further genes annotated to more specific terms (16):
- apc (APC regulator of WNT signaling pathway)
- apc2 (APC regulator of WNT signaling pathway 2)
- camsap1b (calmodulin regulated spectrin associated protein 1b)
- camsap2a (calmodulin regulated spectrin associated protein family member 2a)
- camsap3 (calmodulin regulated spectrin associated protein family member 3)
- clasp1a (cytoplasmic linker associated protein 1a)
- clip1a (CAP-GLY domain containing linker protein 1a)
- ift54 (intraflagellar transport 54)
- inpp5jb (inositol polyphosphate-5-phosphatase Jb)
- map1aa (microtubule-associated protein 1Aa)
- map1sb (microtubule-associated protein 1Sb)
- si:ch211-266i6.3 (si:ch211-266i6.3)
- slain2 (SLAIN family member 2)
- spast (spastin)
- tbcd (tubulin folding cofactor D)
- zgc:66447 (zgc:66447)

GO term: regulation of microtubule polymerization or depolymerization
Any process that modulates the frequency, rate or extent of microtubule polymerization or depolymerization by the addition or removal of tubulin heterodimers from a microtubule.
Identifier: GO:0031110
Parent terms: is a regulation of microtubule cytoskeleton organization
Regulates: regulates microtubule polymerization or depolymerization
Child terms with annotated genes: negative regulation of microtubule polymerization or depolymerization (9); positive regulation of microtubule polymerization or depolymerization (4); regulation of microtubule polymerization (7); regulation of microtubule depolymerization (10)
